Organism: Danio rerio
Source: Alliance of Genome Resources disease annotations
Evidence codes: IEA electronic annotation

Associated genes (1):
- rac2 (Rac family small GTPase 2): implicated via orthology, IEA based on RAC2 (Hsa)

Disease: immunodeficiency 73a with defective neutrophil chemotaxis and leukocytosis
A combined immunodeficiency characterized by onset of recurrent infections in early infancy, leukocytosis, neutrophilia, decreased TCR excision circles, decreased neutrophil chemotaxis, and T-cell abnormalities that has material basis in heterozygous loss of function mutation in the RAC2 gene on chromosome 22q13.1.
Identifier: DOID:0112064
Synonyms: IMD73A; neutrophil immunodeficiency syndrome
Parent terms: is a autosomal dominant disease; is a combined immunodeficiency
